TG(18:3(6Z,9Z,12Z)/14:1(9Z)/20:2n6)
Homo sapiens, Harmonizome dataset HMDB Metabolites of Enzymes

Link: http://www.hmdb.ca/metabolites/HMDB52944
Set type: metabolite
Association: protein-metabolite associations by manual literature curation
Measurement: association by literature curation

Genes (34):
- PNPLA4 (patatin like domain 4, phospholipase and triacylglycerol lipase)
- APOA4 (apolipoprotein A4)
- CES1 (carboxylesterase 1)
- CETP (cholesteryl ester transfer protein)
- APOC3 (apolipoprotein C3)
- APOB (apolipoprotein B)
- P4HB (prolyl 4-hydroxylase subunit beta)
- CPT1B (carnitine palmitoyltransferase 1B)
- SLC27A1 (solute carrier family 27 member 1)
- PNLIPRP1 (pancreatic lipase related protein 1)
- PLB1 (phospholipase B1)
- MTTP (microsomal triglyceride transfer protein)
- LPL (lipoprotein lipase)
- MOGAT2 (monoacylglycerol O-acyltransferase 2)
- MGLL (monoglyceride lipase)
- LIPG (lipase G, endothelial type)
- LIPA (lipase A, lysosomal acid type)
- PNLIP (pancreatic lipase)
- CEL (carboxyl ester lipase)
- LIPE (lipase E, hormone sensitive type)
- DGAT2 (diacylglycerol O-acyltransferase 2)
- MOGAT1 (monoacylglycerol O-acyltransferase 1)
- CPT2 (carnitine palmitoyltransferase 2)
- LIPC (lipase C, hepatic type)
- CPT1A (carnitine palmitoyltransferase 1A)
- APOA5 (apolipoprotein A5)
- DGAT1 (diacylglycerol O-acyltransferase 1)
- MOGAT3 (monoacylglycerol O-acyltransferase 3)
- PNPLA3 (patatin like domain 3, 1-acylglycerol-3-phosphate O-acyltransferase)
- CD36 (CD36 molecule (CD36 blood group))
- PNLIPRP2 (pancreatic lipase related protein 2 (gene/pseudogene))
- APOA1 (apolipoprotein A1)
- APOE (apolipoprotein E)
- LIPF (lipase F, gastric type)
